# EP400 (E1A binding protein p400)

Organism: Homo sapiens
Source: RegNetwork

Targets (3):
MYC, TBC1D4, TRRAP
